Organism: Mus musculus
Source: miEAA, GO Annotations indirect mature

microRNAs (12):
mmu-miR-124-3p, mmu-miR-136-5p, mmu-miR-140-5p, mmu-miR-3097-3p, mmu-miR-3473c, mmu-miR-3473d, mmu-miR-34a-5p, mmu-miR-509-5p, mmu-miR-544-5p, mmu-miR-674-5p, mmu-miR-713, mmu-miR-717

microRNA set: homologous recombination (GO:0035825)
